Organism: Homo sapiens
Source: ChEA3 tissue library, ovary
Content: genes co-expressed with the factor in samples of this tissue

Co-expressed genes (300):
CNTN5, FRY, ABCA5, FCRL4, OR11H13P, CLEC2A, SPAG17, ENAM, POTEJ, ABI3BP, LRRC37A3, LRP1B, OR11H12, SLAMF6, DNAH6, HYDIN, MGAT4D, ANKRD30A, AMY2B, ANKRD20A7P, DNAH7, TRPA1, BX072566.1, DNTT, RGS22,
RP11-403I13.4, CD1C, FAM153B, PATE1, NME8, LRRC37A4P, ANAPC1P1, GAD2, CC2D2B, SLC9C2, RGPD5, GRM7, BMS1P2, NAIP, NBPF10, RP11-213G2.3, USH2A, POTEH, ANKRD36C, TOX4P1, BMS1P3, DNAH12, CUBN, SMG1P5, WDR49,
SMG1P1, POTEE, PARGP1, LRGUK, COL6A6, OR52I2, USP17L11, SHOC1, OR8D1, NBPF9, CTNNA3, OR52A4P, OR52B2, GYPB, RGPD8, SPDYE4, SMG1P3, SMG1P4, POTEG, LPA, CCDC141, TMIGD1, POTEB3, ZPBP, OR2T5,
MROH9, OR5B21, SLC4A10, IGKV2-26, MGAM2, ADGRG4, MYCBP2, OR51D1, NBPF19, RGPD4, ZNF658, TNNI3K, AMY2A, HBE1, SPMIP7, OR14C36, NPSR1, SPATA31D5P, GSTA12P, CTBP2P1, RP11-45D17.1, MUC7, PLSCR5, KRABD5P1, CR848007.2,
GOLGA6L6, SULT1C3, OR5K4, RP4-614C10.4, POTEB2, SPATA31D4, NF1P1, FRMD7, OR10W1, ADAM7, OR52N1, DAO, PDZK1P1, RP11-667F9.1, AMBN, RP11-294C11.9, TRAV14DV4, RP11-294C11.1, OR10K1, OR52D1, OR4F3, MORC1, REG1B, SYCP2L, ULK4,
TAS2R16, AC093642.5, NXPH1, OR6K3, DLG2, RGPD2, OR4K5, MCF2, OR6K4P, PSMA8, MTCO3P23, ANKRD20A8P, OR2T3, ANKRD20A1, DEFB109B, AC104389.32, GRXCR1, RP11-294C11.8, RP11-755J8.1, OR4F7P, BMS1P1, ANKRD20A3P, RGPD1, TPTE2, OR6C4,
FAM90A24, DNAH8, OR4F17, GSTA6P, SLC26A5, RP11-481N16.1, RGPD3, OR10K2, MROH3P, SLC9B1P4, OR52B4, OR8B12, SLCO6A1, OVCH1, OR2T2, OR10J4, MUC17, CUBNP1, RP11-656G20.1, SPATA31D3, OR2M1P, ASAH2, DEFB108D, NBPF12, DEFB108A,
CH17-13I23.1, CT55, DEFB109A, OR4Q3, TSBP1, OR52B6, OR4A47, DPPA3P2, MROH2B, ANKRD20A17P, RP11-626K17.5, ELAVL4, RP11-294C11.11, PTPN20, OR6C2, UBTFL3, SI, RP11-72M10.2, OR8A1, HFM1, BP-2189O9.2, NEK10, SLC9B1P3, IL22, NBPF6,
ATP13A5, RP11-144A16.3, OR4F8P, RP11-358N4.6, RTL4, PPP1R3A, OR12D1, UBTFL2, FRMPD2B, SLC9B1P2, ANKRD20A4P, HYDIN2, OR4C5, ASIC5, DEFB105B, RP13-157F18.2, IGKV1OR1-1, IGKV2D-26, OR2M3, OR1L4, OR10J1, OR9K2, TTC23L, RP11-96F8.1, OR13C2,
OR2T4, TG, AC068279.3, UBTFL5, DEFB106B, NF1P2, ZNG1F, UGT2B28, REXO1L2P, CNTNAP5, ZNF72BP, KRTAP20-3, KIR3DL1, FABP9, OR4X1, OR4H12P, NBPF25P, CASP12, RP11-1396O13.14, SDR16C6P, STAP1, DEFB128, ANKFN1, SLC9C1, OR56A5,
OR10J3, SEMG1, OR2H1, UGT2B25P, AC125634.1, TRIM75, PDE6C, RP11-513D4.1, MBD3L5, CYLC1, CR1L, PKHD1, LACRT, CASP1P2, OR10A5, SPANXN4, PPIAL4E, OR52J3, OR4P4, TNP1, EDDM3A, IFNA4, ANKRD36, OR4F21, OR51G1,
CSMD3, UGT2B11, RIT2, RP11-163O19.10, OR4F4, GPRC6A, RFX6, OR4A4P, UGT2B24P, OR6C3, BMX, LRTM3, OR5K3, CCDC179, LRRC72, OR2T6, CSN2, OR4N2, TMCO5A, PLCZ1, PTPN20CP, TACR3, DAZL, CH17-264B6.4, WFDC9

Transcription factor: SOX6 (SRY-box transcription factor 6)
